# ubiquinone biosynthetic process

Organism: Homo sapiens
Source: Gene Ontology annotations
Aspect: biological process
Evidence codes: IBA biological aspect of ancestor; IDA direct assay; IEA electronic annotation; IGI genetic interaction; IMP mutant phenotype; ISS sequence or structural similarity; NAS non-traceable author statement; TAS traceable author statement

The chemical reactions and pathways resulting in the formation of ubiquinone, a lipid-soluble electron-transporting coenzyme.

Genes annotated directly (17):
- STARD7 (StAR related lipid transfer domain containing 7): involved in, TAS
- COQ6 (coenzyme Q6, monooxygenase): involved in, NAS PMID:28927698; IDA PMID:38425362; IEA; IBA
- RTN4IP1 (reticulon 4 interacting protein 1): involved in, IDA PMID:37884807; IBA; IEA
- COQ4 (coenzyme Q4): involved in, NAS PMID:28927698; IMP PMID:30659264; IMP PMID:38014483; IDA PMID:38295803; 4 more
- COQ2 (coenzyme Q2, polyprenyltransferase): acts upstream of or within, IGI with SGD:S000005324 PMID:15153069 | involved in, IDA PMID:15153069; IMP PMID:16400613; IMP PMID:17374725; IMP PMID:27493029; 3 more
- FDX2 (ferredoxin 2): acts upstream of positive effect, IDA PMID:38425362 | involved in, IDA PMID:38425362
- PDSS2 (decaprenyl diphosphate synthase subunit 2): involved in, IDA PMID:16262699; IBA; IEA
- COQ5 (coenzyme Q5, methyltransferase): involved in, IGI with UniProtKB:P49017 PMID:25152161; NAS PMID:28927698; IDA PMID:38425362; TAS; 2 more
- COQ3 (coenzyme Q3, methyltransferase): involved in, IGI with UniProtKB:P27680 PMID:10777520; NAS PMID:28927698; IDA PMID:38425362; TAS; 2 more
- UBIAD1 (UbiA prenyltransferase domain containing 1): involved in, IMP PMID:23374346; IEA
- COQ9 (coenzyme Q9): involved in, NAS PMID:28927698; IDA PMID:30661980; IDA PMID:38425362; IEA; 2 more
- NDUFA9 (NADH:ubiquinone oxidoreductase subunit A9): involved in, IBA
- COQ8A (coenzyme Q8A): involved in, IMP PMID:25498144; IMP PMID:27499294; IDA PMID:38425362; IBA; 1 more
- COQ8B (coenzyme Q8B): involved in, IMP PMID:27499294; IDA PMID:38425362; IBA; IEA
- COQ7 (coenzyme Q7, hydroxylase): involved in, IMP PMID:28409910; NAS PMID:28927698; IDA PMID:38425362; IEA; 1 more
- PDSS1 (decaprenyl diphosphate synthase subunit 1): involved in, IDA PMID:16262699; IBA; IEA
- FDXR (ferredoxin reductase): acts upstream of positive effect, IDA PMID:38425362

Complexes and other annotated entities (1):
- CoQ biosynthetic complex: involved in, NAS PMID:28927698

Identifier: GO:0006744
Synonyms: coenzyme Q biosynthesis; coenzyme Q biosynthetic process; ubiquinone anabolism; ubiquinone biosynthesis; ubiquinone formation; ubiquinone synthesis
Parent terms: is a ubiquinone metabolic process; is a quinone biosynthetic process
